Disease: X Inactivation, Familial Skewed, 1
Species: Rattus norvegicus
Database: Rat Genome Database disease ontology annotations
Identifier: DOID:9002416
Synonyms: SXI1; XIST-RELATED DISORDER
Parent terms: is a X-linked monogenic disease
Evidence codes: ISO sequence orthology

Genes annotated directly (1):
- Xist (X inactive specific transcript): ISO from CTD; ISO from OMIM; ISO from ClinVar PMID:25741868
